# esophageal atresia/tracheoesophageal fistula

Organism: Mus musculus
Source: Alliance of Genome Resources disease annotations
Evidence codes: IEA electronic annotation; TAS traceable author statement

A gastrointestinal system disease that is characterized by abnormal development of the esophagus and trachea where the upper esophagus does not connect (atresia) to the lower esophagus and stomach and may also include tracheoesophageal fistula where the esophagus and the trachea are abnormally connected which allows fluids from the esophagus to get into the airways and interfere with breathing.

Associated genes (5):
- Shh (sonic hedgehog signaling molecule): marker via orthology, IEA based on Shh (Rno)
- Gli2 (GLI-Kruppel family member GLI2): marker via orthology, IEA based on Gli2 (Rno)
- Nog (noggin): implicated, TAS (Nog<tm1Amc>) PMID:17260385
- Hnf1b (HNF1 homeobox B): implicated via orthology, IEA based on HNF1B (Hsa)
- Ctnna3 (catenin alpha 3): implicated via orthology, IEA based on CTNNA3 (Hsa)

Identifier: DOID:0080171
Synonyms: Ea-Tef; esophageal atresia and/or tracheoesophageal fistula; esophageal atresia with or without tracheoesophageal fistula; tracheoesophageal fistula with or without esohageal atresia
Parent terms: is a esophageal atresia; is a Tracheoesophageal Fistula
